# GO0071313 cellular response to caffeine

Organism: Homo sapiens
Source: miEAA, miRWalk GO mature

microRNAs (7):
hsa-let-7c-5p, hsa-miR-335-5p, hsa-miR-124-3p, hsa-miR-17-5p, hsa-miR-128-3p, hsa-miR-26b-5p, hsa-miR-25-3p
